# invasive cancer

Organism: Homo sapiens
Source: Enrichr library DisGeNET
Set type: genes associated with a disease
Resource: https://www.disgenet.org

Genes (165):
ABI3, ADAMTS13, AKT1, ANG, APC, ARPC5, ASAP1, ASPH, AURKA, BCL2, BLCAP, BNIP3, BRCA1, BRCA2, CA9, CBX5, CCDC88A, CCNB2, CCND1, CCR2, CD44, CDH3, CDKN1A, CDKN2A, CDX2,
CETN1, CHI3L1, CISH, CKAP4, COX5A, COX8A, CPOX, CSF1, CTNNB1, CTSB, CX3CR1, CXCL8, CXCR4, EBP, EFEMP1, EGFR, ERBB2, ESR1, ESR2, FAN1, FGF13, FGF2, FGF3, FGFR1, FHIT,
FSCN1, GSTM1, HIF1A, HLA-G, HNRNPC, HNRNPDL, HOXA5, HSP90AA2P, IGF1R, IMP3, INTS2, JAG1, KAT5, KDM5B, KLK10, KRAS, LCN1, LCN2, LGALS1, LOX, LYZ, MAPK15, MCM2, MCM7, MDM2,
MET, MIR29A, MIR31, MMP1, MMP11, MMP14, MMP2, MMP25, MMP26, MRTFA, MSH2, MSH6, MT-CO2, MTA1, MTHFR, MTOR, MUC2, MYC, MYCBPAP, NANOG, NBN, NDRG2, NLRP2, NME1, NOTCH1,
PCDH10, PCNA, PDXP, PGR, PIK3CA, PMEL, PMS2, PPARGC1A, PRSS8, PTGER4, PTGES, PTGS2, PTK7, PTTG1, PUM1, PYGM, RAB13, RAB35, RAD9A, RAN, RASSF1, RPE65, RPS6KA3, S100A1, S100A11,
S100A8, S100B, SCAI, SDCBP, SDF4, SELENBP1, SERPINA3, SERPINE1, SH3BP4, SIX1, SLC2A1, SLC35B2, SLC35B3, SLIT2, SMAD4, SMARCA2, SMARCA4, SOCS1, SOSTDC1, SRC, STIL, SYNPO2, TERC, TIMP4, TNF,
TP53, TP63, TWIST1, UBE2B, UBE3A, UHRF1, UVRAG, VIM, WASF3, WNT5A, WNT7B, WWOX, YWHAZ, ZEB1, ZFP36
